Organism: Sus scrofa
Source: Gene Ontology annotations
Aspect: molecular function
Evidence codes: IBA biological aspect of ancestor; IEA electronic annotation

Genes annotated directly (2):
- DUSP10 (dual specificity phosphatase 10): enables, IBA; IEA
- DUSP4 (dual specificity phosphatase 4): enables, IEA

Genes annotated directly: enables, IBA (5):
DUSP16, DUSP6, DUSP8, DUSP9, POC1A

GO term: protein tyrosine/threonine phosphatase activity
Catalysis of the reactions: protein threonine phosphate + H2O = protein threonine + phosphate; and protein tyrosine phosphate + H2O = protein tyrosine + phosphate.
Identifier: GO:0008330
Parent terms: is a phosphoprotein phosphatase activity
